# sphingosine biosynthetic process

Organism: Caenorhabditis elegans
Source: Gene Ontology annotations
Aspect: biological process
Evidence codes: IBA biological aspect of ancestor; ISS sequence or structural similarity

The chemical reactions and pathways resulting in the formation of sphingosine (sphing-4-enine), trans-D-erytho-2-amino-octadec-4-ene-1,3-diol, a long chain amino diol sphingoid base that occurs in most sphingolipids in animal tissues.

Genes annotated directly (1):
- W02F12.2 (Alkaline ceramidase): involved in, ISS

Genes annotated directly: involved in, IBA (5):
sptl-2, F52C9.3, sphk-1, sptl-3, sptl-1

Identifier: GO:0046512
Synonyms: sphingosine anabolism; sphingosine biosynthesis; sphingosine formation; sphingosine synthesis
Parent terms: is a sphingosine metabolic process; is a diol biosynthetic process; is a sphingoid biosynthetic process
